microRNA set: Col4a5
Species: Mus musculus
Database: miEAA, miRTarBase mature

microRNAs (6):
- mmu-miR-150-5p
- mmu-miR-1898
- mmu-miR-1934-5p
- mmu-miR-29a-3p
- mmu-miR-29b-3p
- mmu-miR-5127
